Organism: Homo sapiens
Source: Harmonizome dataset PFOCR Pathway Figure Associations 2024
Set type: pathway
Association: protein-pathway associations extracted from figures in published literature
Measurement: association by literature curation

Genes (7):
ACAN, COL2A1, EDN1, FOS, JUN, PTGS2, TNF

Gene list: PMC10610230__F7
Mechanism underlying the therapeutic effect of PT on IDD (Pathway Figure Optical Character Recognition, )
Study: PMC10610230
Link: https://pfocr.wikipathways.org/figures/PMC10610230__F7.html
